# GO0004715 non membrane spanning protein tyrosine kinase activity

Organism: Mus musculus
Source: miEAA, miRWalk GO mature

microRNAs (9):
mmu-miR-15a-5p mmu-miR-199b-3p mmu-miR-340-5p mmu-miR-181a-5p mmu-miR-301b-3p mmu-miR-324-3p mmu-miR-425-5p mmu-miR-375-3p mmu-miR-24-3p
